Organism: Mus musculus
Source: miEAA, GO Annotations indirect mature

microRNAs (351):
mmu-let-7b-5p, mmu-miR-101a-3p, mmu-miR-101b-3p, mmu-miR-105, mmu-miR-106a-5p, mmu-miR-106b-5p, mmu-miR-10a-5p, mmu-miR-10b-5p, mmu-miR-1187, mmu-miR-1192, mmu-miR-1195, mmu-miR-1197-3p, mmu-miR-1198-5p, mmu-miR-1199-5p, mmu-miR-122-5p, mmu-miR-1224-5p, mmu-miR-124-3p, mmu-miR-1264-3p, mmu-miR-1264-5p, mmu-miR-128-3p, mmu-miR-129-1-3p, mmu-miR-129-2-3p, mmu-miR-129-5p, mmu-miR-1306-5p, mmu-miR-130a-3p,
mmu-miR-130b-3p, mmu-miR-133a-3p, mmu-miR-134-5p, mmu-miR-136-5p, mmu-miR-139-5p, mmu-miR-140-5p, mmu-miR-141-3p, mmu-miR-142a-3p, mmu-miR-143-3p, mmu-miR-144-3p, mmu-miR-145a-5p, mmu-miR-146a-3p, mmu-miR-146a-5p, mmu-miR-146b-5p, mmu-miR-148a-3p, mmu-miR-148b-3p, mmu-miR-149-5p, mmu-miR-150-5p, mmu-miR-151-5p, mmu-miR-152-3p, mmu-miR-155-5p, mmu-miR-15a-5p, mmu-miR-17-5p, mmu-miR-181a-5p, mmu-miR-181b-5p,
mmu-miR-181c-5p, mmu-miR-181d-5p, mmu-miR-182-5p, mmu-miR-183-5p, mmu-miR-1843a-5p, mmu-miR-185-5p, mmu-miR-186-5p, mmu-miR-188-5p, mmu-miR-1896, mmu-miR-18a-5p, mmu-miR-18b-5p, mmu-miR-1904, mmu-miR-190a-5p, mmu-miR-191-5p, mmu-miR-1933-5p, mmu-miR-1936, mmu-miR-1938, mmu-miR-1946a, mmu-miR-1946b, mmu-miR-1948-3p, mmu-miR-1955-3p, mmu-miR-1958, mmu-miR-1968-5p, mmu-miR-1971, mmu-miR-1981-5p,
mmu-miR-1983, mmu-miR-199a-3p, mmu-miR-199b-3p, mmu-miR-19a-3p, mmu-miR-19b-3p, mmu-miR-1a-3p, mmu-miR-1b-5p, mmu-miR-200a-3p, mmu-miR-200b-3p, mmu-miR-200c-3p, mmu-miR-203-3p, mmu-miR-204-5p, mmu-miR-205-5p, mmu-miR-206-3p, mmu-miR-20a-5p, mmu-miR-20b-5p, mmu-miR-210-3p, mmu-miR-211-5p, mmu-miR-214-3p, mmu-miR-216a-5p, mmu-miR-216b-5p, mmu-miR-217-5p, mmu-miR-2183, mmu-miR-219a-5p, mmu-miR-21a-5p,
mmu-miR-22-3p, mmu-miR-223-3p, mmu-miR-224-5p, mmu-miR-24-3p, mmu-miR-25-3p, mmu-miR-26a-5p, mmu-miR-27a-3p, mmu-miR-27b-3p, mmu-miR-28a-5p, mmu-miR-290a-5p, mmu-miR-291a-3p, mmu-miR-291a-5p, mmu-miR-291b-3p, mmu-miR-291b-5p, mmu-miR-292a-5p, mmu-miR-294-3p, mmu-miR-295-3p, mmu-miR-296-3p, mmu-miR-297a-5p, mmu-miR-297b-3p, mmu-miR-297b-5p, mmu-miR-297c-5p, mmu-miR-298-5p, mmu-miR-29b-1-5p, mmu-miR-29b-3p,
mmu-miR-29c-3p, mmu-miR-301a-3p, mmu-miR-301b-3p, mmu-miR-302a-3p, mmu-miR-302b-3p, mmu-miR-302d-3p, mmu-miR-3058-5p, mmu-miR-3062-5p, mmu-miR-3063-3p, mmu-miR-3064-3p, mmu-miR-3064-5p, mmu-miR-3065-5p, mmu-miR-3067-5p, mmu-miR-3070-2-3p, mmu-miR-3070-3p, mmu-miR-3071-5p, mmu-miR-3072-3p, mmu-miR-3073a-5p, mmu-miR-3074-2-3p, mmu-miR-3074-5p, mmu-miR-3076-3p, mmu-miR-3082-5p, mmu-miR-3085-3p, mmu-miR-3086-3p, mmu-miR-3087-3p,
mmu-miR-3088-3p, mmu-miR-3089-5p, mmu-miR-3095-3p, mmu-miR-3097-3p, mmu-miR-3098-3p, mmu-miR-3098-5p, mmu-miR-3099-3p, mmu-miR-30a-5p, mmu-miR-30b-5p, mmu-miR-30c-5p, mmu-miR-30d-5p, mmu-miR-30e-5p, mmu-miR-3100-3p, mmu-miR-3100-5p, mmu-miR-3108-5p, mmu-miR-3110-5p, mmu-miR-3113-5p, mmu-miR-32-5p, mmu-miR-324-3p, mmu-miR-325-3p, mmu-miR-326-3p, mmu-miR-327, mmu-miR-329-3p, mmu-miR-33-5p, mmu-miR-330-5p,
mmu-miR-331-3p, mmu-miR-335-3p, mmu-miR-335-5p, mmu-miR-338-3p, mmu-miR-339-5p, mmu-miR-340-5p, mmu-miR-342-3p, mmu-miR-342-5p, mmu-miR-344-3p, mmu-miR-344f-5p, mmu-miR-345-3p, mmu-miR-3470a, mmu-miR-3470b, mmu-miR-3471, mmu-miR-3473a, mmu-miR-3473c, mmu-miR-3473d, mmu-miR-3474, mmu-miR-34a-5p, mmu-miR-34b-5p, mmu-miR-34c-5p, mmu-miR-350-3p, mmu-miR-3572-3p, mmu-miR-362-3p, mmu-miR-362-5p,
mmu-miR-363-3p, mmu-miR-363-5p, mmu-miR-367-3p, mmu-miR-370-3p, mmu-miR-374b-5p, mmu-miR-375-3p, mmu-miR-376c-3p, mmu-miR-377-3p, mmu-miR-378a-3p, mmu-miR-381-3p, mmu-miR-384-5p, mmu-miR-3968, mmu-miR-412-3p, mmu-miR-421-5p, mmu-miR-425-5p, mmu-miR-431-5p, mmu-miR-432, mmu-miR-433-3p, mmu-miR-448-5p, mmu-miR-449a-5p, mmu-miR-449b, mmu-miR-449c-5p, mmu-miR-450b-5p, mmu-miR-451a, mmu-miR-452-3p,
mmu-miR-463-3p, mmu-miR-465a-5p, mmu-miR-465b-5p, mmu-miR-465c-5p, mmu-miR-466a-3p, mmu-miR-466a-5p, mmu-miR-466b-3p, mmu-miR-466c-3p, mmu-miR-466d-3p, mmu-miR-466d-5p, mmu-miR-466e-3p, mmu-miR-466e-5p, mmu-miR-466f, mmu-miR-466f-3p, mmu-miR-466f-5p, mmu-miR-466g, mmu-miR-466h-5p, mmu-miR-466i-3p, mmu-miR-466i-5p, mmu-miR-466j, mmu-miR-466k, mmu-miR-466l-3p, mmu-miR-466l-5p, mmu-miR-466m-3p, mmu-miR-466m-5p,
mmu-miR-466n-3p, mmu-miR-466n-5p, mmu-miR-466o-3p, mmu-miR-466p-3p, mmu-miR-466p-5p, mmu-miR-466q, mmu-miR-467f, mmu-miR-467g, mmu-miR-484, mmu-miR-491-5p, mmu-miR-494-3p, mmu-miR-495-3p, mmu-miR-500-3p, mmu-miR-501-3p, mmu-miR-501-5p, mmu-miR-503-5p, mmu-miR-509-5p, mmu-miR-5098, mmu-miR-5101, mmu-miR-5107-5p, mmu-miR-511-3p, mmu-miR-5110, mmu-miR-5113, mmu-miR-5116, mmu-miR-5123,
mmu-miR-5125, mmu-miR-5127, mmu-miR-5135, mmu-miR-539-3p, mmu-miR-541-5p, mmu-miR-542-3p, mmu-miR-543-3p, mmu-miR-544-3p, mmu-miR-544-5p, mmu-miR-546, mmu-miR-547-3p, mmu-miR-568, mmu-miR-582-5p, mmu-miR-590-3p, mmu-miR-590-5p, mmu-miR-665-3p, mmu-miR-666-3p, mmu-miR-667-3p, mmu-miR-669b-5p, mmu-miR-669c-3p, mmu-miR-669d-5p, mmu-miR-669e-5p, mmu-miR-669f-3p, mmu-miR-669g, mmu-miR-669h-3p,
mmu-miR-669h-5p, mmu-miR-669k-3p, mmu-miR-669m-3p, mmu-miR-669m-5p, mmu-miR-672-3p, mmu-miR-674-5p, mmu-miR-681, mmu-miR-682, mmu-miR-683, mmu-miR-686, mmu-miR-687, mmu-miR-691, mmu-miR-692, mmu-miR-693-3p, mmu-miR-693-5p, mmu-miR-694, mmu-miR-697, mmu-miR-703, mmu-miR-704, mmu-miR-706, mmu-miR-709, mmu-miR-712-5p, mmu-miR-717, mmu-miR-721, mmu-miR-741-3p,
mmu-miR-743a-3p, mmu-miR-743b-3p, mmu-miR-758-3p, mmu-miR-760-5p, mmu-miR-761, mmu-miR-7a-1-3p, mmu-miR-7a-2-3p, mmu-miR-7a-5p, mmu-miR-7b-5p, mmu-miR-804, mmu-miR-871-3p, mmu-miR-874-3p, mmu-miR-875-3p, mmu-miR-875-5p, mmu-miR-876-5p, mmu-miR-881-3p, mmu-miR-882, mmu-miR-883a-3p, mmu-miR-883a-5p, mmu-miR-883b-3p, mmu-miR-9-5p, mmu-miR-92a-3p, mmu-miR-92b-3p, mmu-miR-93-5p, mmu-miR-98-5p,
mmu-miR-99b-5p

microRNA set: protein serine/threonine kinase activity (GO:0004674)
